Organism: Homo sapiens
Source: DisGeNET, all sources
Class: Neoplastic Process

Score below 0.1, mostly text-mined (8):
ERBB2, ESR1, KRT14, PGR, RPE65, UVRAG, TP63, CKAP4

Disease: Lipid-rich carcinoma
UMLS: C0334318
